n-terminal protein acetyltransferase complex
Homo sapiens, Harmonizome dataset GO Cellular Component Annotations 2015

A complex that catalyzes the transfer of an acetyl group to the N-terminal residue of a protein acceptor molecule. (Gene Ontology, GO_0031414)

Link: http://amigo.geneontology.org/amigo/term/GO:0031414
Set type: cellular component

Genes (10):
- NAA35 (N-alpha-acetyltransferase 35, NatC auxiliary subunit)
- NAA38 (N-alpha-acetyltransferase 38, NatC auxiliary subunit)
- NAA20 (N-alpha-acetyltransferase 20, NatB catalytic subunit)
- NAA50 (N-alpha-acetyltransferase 50, NatE catalytic subunit)
- NAA30 (N-alpha-acetyltransferase 30, NatC catalytic subunit)
- NAA15 (N-alpha-acetyltransferase 15, NatA auxiliary subunit)
- NAT16 (N-acetyltransferase 16 (putative))
- NAA10 (N-alpha-acetyltransferase 10, NatA catalytic subunit)
- NAA16 (N-alpha-acetyltransferase 16, NatA auxiliary subunit)
- NAA11 (N-alpha-acetyltransferase 11, NatA catalytic subunit)
